positive regulation of mitochondrial membrane potential
Macaca mulatta, Gene Ontology annotations

Any process that activates or increases the frequency, rate or extent of establishment or extent of a mitochondrial membrane potential, the electric potential existing across any mitochondrial membrane arising from charges in the membrane itself and from the charges present in the media on either side of the membrane.

Identifier: GO:0010918
Synonyms: elevation of mitochondrial membrane potential
Parent terms: is a positive regulation of membrane potential; is a regulation of mitochondrial membrane potential
Aspect: biological process
Evidence codes: IEA electronic annotation

Genes annotated directly (2):
- VCP (valosin containing protein): involved in, IEA
- MFN1 (mitofusin 1): involved in, IEA
